Organism: Homo sapiens
Source: Gene Ontology annotations
Aspect: molecular function
Evidence codes: IBA biological aspect of ancestor; IEA electronic annotation; IGI genetic interaction; IMP mutant phenotype; ISS sequence or structural similarity; NAS non-traceable author statement; TAS traceable author statement

Genes annotated directly (3):
- AMPD1: enables, IMP PMID:11102975; TAS PMID:644316; IEA; ISS; 1 more
- AMPD2: enables, IGI with SGD:S000004498 PMID:23911318; NAS PMID:8764830; IEA; IBA
- AMPD3: enables, TAS PMID:9291127; IEA; ISS; IBA

GO term: AMP deaminase activity
Catalysis of the reaction: AMP + H2O = IMP + NH4+.
Identifier: GO:0003876
Synonyms: adenylate deaminase reaction
Parent terms: is a adenosine-phosphate deaminase activity
